Transcription factor: ZIC5 (Zic family zinc finger 5)
Species: Homo sapiens
Database: ChEA3 tissue library, prostate
Content: genes co-expressed with the factor in samples of this tissue

Co-expressed genes (300):
ARHGEF26, SLC39A8, NXF2B, PIGW, DUSP9, PODXL2, RFC3, RCC1, LRRC58, STXBP5L, DLAT, PIK3R4, FRAT2, ZBTB42, HLTF, GTF3A, MAGEA1, NUDT19, MIEF1, MESP2, SKA3, FOXRED2, RMI1, RPL22L1, PAGE1,
AADAT, C1QBP, PRKACB, CNOT7, CSAG1, WNT8B, FAM81A, ZNF232, TMEM97, HSPH1, TAFA4, ZAR1L, TAF5, MAGEA3, MAGEA6, HTR3A, WNT10B, CCDC117, SCML2, UBE3C, DLD, HSPD1, AIF1L, RNF6, MICU2,
DNAJC22, EFNA2, COPS3, MRPL3, GINS1, ERVMER34-1, ATP4B, PBK, ALOX15, AFG3L2, MMP15, SMKR1, MAGEA2, TTLL12, PDX1, SFXN1, FADS2, PEX5, PTGES3, POLRMTP1, CMBL, CBX3, NEIL2, REPIN1, MAGEA12,
EIF4A1, HNRNPF, IGHV1OR15-6, NLGN1, LIN7A, AP1S1, GSC, CHCHD10, MTCH2, PDSS1, TOMM22, NVL, PNPO, SLC43A1, RDM1, SLC25A15, ALDH18A1, DBF4, COL26A1, BRCA2, YWHAG, SHMT1, RPA1, TMEM106C, IL17D,
CBX2, ALDH1B1, QRICH2, ARHGAP19, DDT, CNTNAP4, RUVBL1, RP11-467L19.11, CS, GPAM, ST6GALNAC1, DHX36, USP2, LNX2, GSR, MARS2, ZDHHC20, IPO8, GMPS, MRPL45, LYSMD2, UMPS, CCDC177, DHFR, MPC2,
UQCRFS1, FZD9, RP11-61N20.3, CDK1, BHLHA15, CSAG4, RP4-604G5.3, LMNB1, SLC7A1, MAGEA2B, TFRC, MRPL57, PDHX, SOHLH2, TSR1, MTMR6, GTF2A1, GRIN2C, PUS3, PNMA3, ELL3, XPOT, EPOP, DDX21, SMG8,
DSCC1, YWHAE, GGT4P, HPR, ZP3, BLMH, TUBA3E, CACYBP, GABRA5, NDUFB10, SLC25A10, DTWD2, TCP1, SYCE2, PFKM, TMX2, ZNF239, OPA1, EID1, MLX, LEO1, RP11-566K19.8, NLRP2, PANK1, HASPIN,
CPT1A, SAP18, ISCA1P1, MFN1, NUDT16L2P, FIGNL1, NUP88, KLRG2, ETV2, MTARC1, MME, EHF, MCAT, C6orf120, PRPS1, TMEM135, TIMM21, RMDN3, LHX2, MAJIN, SMIM45, C1DP1, DCLRE1A, MRPL37, MRS2,
WDR3, IFNL3P1, GAL, LARP4, PTGFR, DNMT3B, GTF2E1, TP53, AP002414.1, ZNF511, MBLAC2, MAK16, CPSF2, AK4, MPP2, HBQ1, DCAF6, ABCB6, IFT56, CYB561, TBCCD1, ME1, COX10, ATP5F1B, ALKBH5,
SLC16A14, PPAT, E2F3, CAMKK1, SACK1D, EIF2A, PDXP, LRFN2, PRMT6, EN2, SAGE1, HAUS6P3, CCT6A, SLC27A2, NDUFB4, PCCB, RP11-402P6.12, EIF4G1, EPHX1, PACSIN1, RP11-146E13.5, MRPS33, HNRNPL, AOC2, HSPA8,
CYREN, CAPRIN1, ZNF138, NUP205, ACAD9, ZNF287, PARPBP, ELAVL1, XAGE2, HAUS6, MDH2, PCYT2, ABCD1, FBXO28, APC2, ISOC2, JPT1, GRK1, CENPQ, UTP18, ETFA, AKAP8P1, ECHS1, NUSAP1, ATP5MF-PTCD1,
WASF3, COQ8A, KLHL35, GPC6, MCM10, MIS12, TRUB1, B3GLCT, AIMP2, DLL3, AIFM1, AC004381.6, IMPDH1, POMP, F12, TMEM184C, RP11-665C16.9, SSBP1, FUOM, CCDC47, CDCA2, ERI2, MRPS35, LRFN1, RP5-1028K7.3
